Megakaryocyte-erythroid-mast cell progenitor cell, Fetal liver
Mus musculus, CellMarker 2.0

Papers: Comparative analysis of cell lineage differentiation during hepatogenesis in humans and mice at the single-cell transcriptome level. Cell research 2020 (PMID 32690901)
Tissue: Fetal liver
Condition: normal

Marker genes (2):
- Gata1 (GATA binding protein 1): experiment (PMID 32690901)
- Gata2 (GATA binding protein 2): experiment (PMID 32690901)
